Organism: Homo sapiens
Source: Harmonizome dataset Pathway Commons Protein-Protein Interactions
Set type: interacting protein
Association: protein-protein associations from low-throughput or high-throughput protein-protein interaction data
Measurement: association by data aggregation

Genes (43):
AHCY, ALMS1, ANAPC1, ARHGEF12, BAG3, EIF3A, EIF3B, EIF3C, EIF3D, EIF3E, EIF3F, EIF3K, EIF3L, EIF3M, EIF5A, EIF5A2, EML3, EPPK1, FKBP4, FLAD1, FOXC1, GAK, GOLGA1, HERC2, LIMD1,
MCL1, MSH2, NFAT5, NFU1, NRF1, OSBPL3, OSBPL6, PARP4, POLE, POLE3, POLE4, PUM2, SARS1, TRPS1, UBC, UBR4, VBP1, ZNRD2

Gene set: DOHH
deoxyhypusine hydroxylase/monooxygenase. This gene encodes a metalloenzyme that catalyzes the last step in the conversion of lysine to the unique amino acid hypusine in eukaryotic initiation factor 5A. The encoded protein hydroxylates deoxyhypusine to form hypusine in the mature eukaryotic initiation factor 5A protein. Alternative splicing results in multiple transcript variants.[provided by RefSeq, Feb 2009] (NCBI Entrez Gene Database, 83475)
Link: http://www.ncbi.nlm.nih.gov/gene/83475
